Organism: Homo sapiens
Source: Gene Ontology annotations
Aspect: molecular function
Evidence codes: EXP inferred from experiment; IBA biological aspect of ancestor; IDA direct assay; IEA electronic annotation; ISS sequence or structural similarity; TAS traceable author statement

Genes annotated directly (15):
- KAT6A: enables, IDA PMID:23431171; TAS
- ESCO2 (establishment of sister chromatid cohesion N-acetyltransferase 2): enables, IDA PMID:15958495
- ABHD14A (abhydrolase domain containing 14A): enables, IDA PMID:42469586
- KAT2A: enables, IDA (part of negative regulation of SCF-dependent proteasomal ubiquitin-dependent catabolic process; has input NME1) PMID:25582197
- ELP3: enables, IDA PMID:11714725
- NAA15 (N-alpha-acetyltransferase 15, NatA auxiliary subunit): contributes to, IDA PMID:15496142
- KAT5: enables, TAS
- ESCO1 (establishment of sister chromatid cohesion N-acetyltransferase 1): enables, IDA PMID:15958495
- KAT2B: enables, IDA PMID:17301242; IDA PMID:8684459
- NAA10 (N-alpha-acetyltransferase 10, NatA catalytic subunit): contributes to, IDA PMID:15496142
- SPHK1 (sphingosine kinase 1): enables, ISS; IEA
- CREBBP: enables, IDA (has input CREBBP; has input RUNX1) PMID:11742995; EXP PMID:12456660; IDA PMID:15273251; EXP PMID:16135789
- EP300: enables, EXP PMID:12456660; EXP PMID:16135789; IDA PMID:18722353; EXP PMID:20228809; 3 more
- NAA16 (N-alpha-acetyltransferase 16, NatA auxiliary subunit): contributes to, ISS
- GTF2B (general transcription factor IIB): enables, IBA

Genes annotated directly: enables, IEA (8):
KAT8, ACAA2, NAT2, DLAT, NAT1, MOGAT2, ATAT1, ACAT2

Further genes annotated to more specific terms (69):
- JADE1 (jade family PHD finger 1)
- LPCAT4 (lysophosphatidylcholine acyltransferase 4)
- KAT7
- HADHA (hydroxyacyl-CoA dehydrogenase trifunctional multienzyme complex subunit alpha)
- NCOA3 (nuclear receptor coactivator 3)
- LCAT (lecithin-cholesterol acyltransferase)
- NXPE1 (neurexophilin and PC-esterase domain family member 1)
- NAT8 (N-acetyltransferase 8 (putative))
- NAT10 (N-acetyltransferase 10)
- PAFAH1B2 (platelet activating factor acetylhydrolase 1b catalytic subunit 2)
- PAFAH2 (platelet activating factor acetylhydrolase 2)
- NAA30 (N-alpha-acetyltransferase 30, NatC catalytic subunit)
- MCM3AP (minichromosome maintenance complex component 3 associated protein)
- LPCAT1 (lysophosphatidylcholine acyltransferase 1)
- SMARCE1 (SWI/SNF related BAF chromatin remodeling complex subunit E1)
- CHAT (choline O-acetyltransferase)
- AANAT (aralkylamine N-acetyltransferase)
- ACAT1
- TAF9 (TATA-box binding protein associated factor 9)
- BRD1 (bromodomain containing 1)
- PDHX (pyruvate dehydrogenase complex component X)
- PAFAH1B3 (platelet activating factor acetylhydrolase 1b catalytic subunit 3)
- GNPAT (glyceronephosphate O-acyltransferase)
- GTF3C4 (general transcription factor IIIC subunit 4)
- BRPF3 (bromodomain and PHD finger containing 3)
- SAT1 (spermidine/spermine N1-acetyltransferase 1)
- KAT6B
- FASN (fatty acid synthase)
- NAA60 (N-alpha-acetyltransferase 60, NatF catalytic subunit)
- USP22 (ubiquitin specific peptidase 22)
- IFNB1 (interferon beta 1)
- CLOCK (clock circadian regulator)
- GCAT (glycine C-acetyltransferase)
- ACAA1 (acetyl-CoA acyltransferase 1)
- NAA11 (N-alpha-acetyltransferase 11, NatA catalytic subunit)
- ABHD14B (abhydrolase domain containing 14B)
- NAT14 (N-acetyltransferase 14 (putative))
- HAT1
- CDY1 (chromodomain Y-linked 1)
- ATF2 (activating transcription factor 2)
- GNPNAT1 (glucosamine-phosphate N-acetyltransferase 1)
- BLOC1S1 (biogenesis of lysosomal organelles complex 1 subunit 1)
- PHF10 (PHD finger protein 10)
- NCOA1 (nuclear receptor coactivator 1)
- NAA20 (N-alpha-acetyltransferase 20, NatB catalytic subunit)
- KAT14
- TAF10 (TATA-box binding protein associated factor 10)
- NAA80 (N-alpha-acetyltransferase 80, NatH catalytic subunit)
- NAT8B (N-acetyltransferase 8B (putative, gene/pseudogene))
- BRPF1 (bromodomain and PHD finger containing 1)
- SAT2 (spermidine/spermine N1-acetyltransferase family member 2)
- LPCAT2 (lysophosphatidylcholine acyltransferase 2)
- NAA50 (N-alpha-acetyltransferase 50, NatE catalytic subunit)
- NAT9 (N-acetyltransferase 9)
- HADHB (hydroxyacyl-CoA dehydrogenase trifunctional multienzyme complex subunit beta)
- ASPNAT (aspartate N-acetyltransferase)
- CRAT (carnitine O-acetyltransferase)
- CDY2A (chromodomain Y-linked 2A)
- TADA2A (transcriptional adaptor 2A)
- CASD1
- TAF1 (TATA-box binding protein associated factor 1)
- HGSNAT (heparan-alpha-glucosaminide N-acetyltransferase)
- SATL1 (spermidine/spermine N1-acetyl transferase like 1)
- ING3 (inhibitor of growth family member 3)
- TAF1L (TATA-box binding protein associated factor 1 like)
- ING4 (inhibitor of growth family member 4)
- JADE2 (jade family PHD finger 2)
- NAA40 (N-alpha-acetyltransferase 40, NatD catalytic subunit)
- MEAF6 (MYST/Esa1 associated factor 6)

GO term: acetyltransferase activity
Catalysis of the transfer of an acetyl group to an acceptor molecule.
Identifier: GO:0016407
Synonyms: acetylase activity
Parent terms: is a acyltransferase activity, transferring groups other than amino-acyl groups
Child terms with annotated genes: N-acetyltransferase activity (63); O-acetyltransferase activity (11); S-acetyltransferase activity (3); C-acetyltransferase activity (7); platelet-activating factor acetyltransferase activity (4); tRNA uridine(34) acetyltransferase activity (1)
